Transcription factor: POU6F2 (POU class 6 homeobox 2)
Species: Homo sapiens
Database: ChEA3 tissue library, upper GI
Content: genes co-expressed with the factor in samples of this tissue

Co-expressed genes (300):
NPM1P46, EN2, RP11-136C24.3, GAPDHP2, TPT1P1, RP11-416H1.1, TUBG1P, FAM120C, RP1-97D16.1, FOXI2, ADAM18, RAC1P1, THSD7B, DCDC2B, POU3F1, LOXHD1, ACTN3, RP5-1107A17.2, UBALD2, BORCS7-ASMT, RP11-697N18.1, RPL7AP14, GRM2, CLYBL, ZMYM3,
PPIAL4G, NOTCH2P1, RP11-415K20.1, RP11-307P22.1, RP11-814E24.1, NKX2-1, CRYGD, ZNF280C, HMGB3P20, FAM181B, LIN28A, MROH7, STX18, NPM1P8, PNKDP1, NOL11, FKBP1C, RPL22P11, HOXB13, UNC93B6, PRMT8, B3GALNT2, GUCY2F, SLC31A1, GOLGA6L7,
SPATA2, ZNF609, ENPP7P8, BTBD19, AC073065.3, RP11-90D4.4, AKIP1, NPM1P21, LL0XNC01-116E7.5, MARCHF5, RP11-508N12.3, USP9YP4, AC005363.9, RP11-290L7.3, DLGAP3, KRABD5, SERTAD4BP, RP11-466F5.9, RMND1, B3GALNT1P1, RP11-883G10.1, PPIAP13, SNRPD2P1, EVA1C, EEF1A1P8,
AC011742.5, Z83313.1, RPS3AP23, USP9YP12, RPL17P3, RPL7AP33, RPL30P3, RAB23, GLMP, BCAT2, RP11-45P15.2, POU2F1, ZNF226, CSMD3, SORCS2, RP11-468H14.1, RPL14P3, NT5C3AP1, PGPEP1, CYP2T1P, ZNRF3, C18orf63, RP11-6K23.1, SCN1A, EEF1A1P17,
CTC-209L16.1, HOOK1, AC005019.2, PUDP, PAPOLA, STX2, UBA6, TIGIT, PITPNM1, AC013439.4, ABHD15, RPL26P35, PRRT1, NARF, SHOX2, RP11-361M4.1, MDC1, MRPL48, TXNRD3, SNX27, RPSAP10, BPIFC, DLG5, RASL10B, EEF1DP4,
KRABD1, WFDC8, SH3KBP1, SPATA33, HLA-V, TPGS2, EMC8, USP9YP30, SLC27A4, NXT2, AC021106.1, RSPO1, RP11-266L9.1, NUPR1, SOX13, RASL11A, SLC27A1, SMS, SFXN3, ACTR3BP2, EEF1B2P4, PLIN5, MTND6P18, PPIAP31, TCF12,
PLCD4, STK31, SLC15A4, HSP90AB3P, KRTAP5-7, NF1P9, RP11-175P13.3, NRBF2P3, PALS1, GCM1, PAICSP4, SPMIP3, PRDM13, KRT90P, RP11-1084J3.1, GNB3, AC004386.4, HMBS, FHIP2B, SPDYE22P, LRRC69, UBE3D, SERPINI1, TMPRSS15, RAB2B,
ACSM4, C11orf21, HADHAP1, ZNF469, TRMT112P6, FAM167A, DLAT, PEDS1-UBE2V1, RP11-383J24.2, SLC4A9, RP11-453D16.2, AC002543.2, POM121L1P, HCG4, TMEM116, ZIC1, AL353662.1, GAPDHP76, PLEK2, RHAG, RPL23AP18, RWDD2B, RP11-550F7.1, NLRP11, TMPRSS9,
GRHL2, HECW1, GSTZ1, CR1L, DMRT2, SS18L2, RP11-252I14.2, EPB42, NTAN1P3, RP11-32P22.1, FHOD1, CICP11, ALOX12P2, PNCK, PHKB, C2orf15, RUNDC3A, TDP1, NPAP1P3, SMNDC1, RPS3AP44, GRM1, ZNF438, KLF1, CTAGE7P,
TAF12, GCKR, AC005033.6, AL034550.1, RARRES1, ABCD2, CCDC144NL, AMY1A, RP11-613M5.1, RP11-1267H10.2, ASS1P12, ST6GAL2, HPCAL1, RPL21P122, PHLPP1, RP11-492D6.3, GNGT2, RP11-3K24.1, NIP7, RPL21P17, HBBP1, ACP6, PDGFD, PSMC1P8, RP11-330L19.2,
NLRP9, FAM169BP, STPG3, SLC25A37, RPL31P28, OPRD1, CMC2, IDH3G, SHISA6, ASTL, CTD-2550O8.5, MTA1, EML2, SLC25A39, TSGA10, FLRT2, AP2A2, BZW1P1, RP1-138B7.6, PHOSPHO1, RP11-474L23.3, HMGB1P9, ALAS2, MYO15A, TSPAN32,
UNC93B1, PAICSP5, GYPA, WNT2B, CCNL2P1, SLC1A1, MPPE1P1, NLRP8, ALG1L15P, RP11-20I23.1, RP3-499B10.3, RP1-302D9.5, AC013267.1, RP11-122G18.7, AWAT1, CTA-313A17.5, KRTAP5-1, TMEM185AP1, DCUN1D1, AQP7P1, RBMXL2, TBC1D28, SULT1C2P2, TMCC2, RGS20
